Organism: Pseudomonas aeruginosa PAO1
Source: Gene Ontology annotations
Aspect: molecular function
Evidence codes: IEA electronic annotation

Genes annotated directly (1):
- phhB: enables, IEA

GO term: 4-alpha-hydroxytetrahydrobiopterin dehydratase activity
Catalysis of the reaction: (6R)-6-(L-erythro-1,2-dihydroxypropyl)-5,6,7,8-tetrahydro-4a-hydroxypterin = (6R)-6-(L-erythro-1,2-dihydroxypropyl)-7,8-dihydro-6H-pterin + H2O.
Identifier: GO:0008124
Synonyms: 4a-hydroxytetrahydrobiopterin dehydratase activity; pterin-4-alpha-carbinolamine dehydratase activity; pterin-4a-carbinolamine dehydratase activity
Parent terms: is a hydro-lyase activity
